Golgi apparatus
Saccharomyces cerevisiae, YeastEnrichr library Cellular Component AutoRIF

Set type: genes linked to the term through PubMed papers that mention both

Genes (113):
ACB1, ACT1, ARF1, ARL1, ATG27, ATG8, ATG9, BET1, BET3, CDC42, CDC50, CHC1, CHS3, CHS5, COG3, COG6, DNF1, DNF2, DNF3, DRS2, DSL1, EMP47, ENT1, ENT2, ENT5,
ERV14, EXO70, FUR4, GAP1, GCS1, GDA1, GEA2, GGA1, GGA2, GLN3, GLO3, GRH1, GYP1, IMH1, KAR2, KES1, KEX2, LEM3, MF(ALPHA)1, MNN1, MON2, MYO2, OCH1, PEP1, PEP12,
PEP8, PIK1, PMA1, PMC1, PMR1, PRC1, RER1, RSP5, SAC1, SAR1, SEC1, SEC12, SEC13, SEC14, SEC15, SEC2, SEC21, SEC22, SEC23, SEC24, SEC31, SEC39, SEC4, SEC7, SED5,
SFT1, SLY1, SNC1, SNX3, SNX4, SRO7, SSO1, SVP26, TLG1, TLG2, TRS130, TRS65, TRS85, TVP23, UBI4, USO1, VAM3, VPH1, VPS1, VPS13, VPS17, VPS21, VPS29, VPS34, VPS35,
VPS52, VPS54, VRG4, VTI1, YIF1, YIP1, YKT6, YND1, YPT1, YPT31, YPT32, YPT6, YPT7
